regulation of cardiac muscle contraction by regulation of the release of sequestered calcium ion
Canis lupus familiaris, Gene Ontology annotations

Any process that modulates the frequency, rate or extent of cardiac muscle contraction via the regulation of the release of sequestered calcium ion by sarcoplasmic reticulum into cytosol. The sarcoplasmic reticulum is the endoplasmic reticulum of striated muscle, specialised for the sequestration of calcium ions that are released upon receipt of a signal relayed by the T tubules from the neuromuscular junction.

Identifier: GO:0010881
Parent terms: is a regulation of release of sequestered calcium ion into cytosol by sarcoplasmic reticulum; is a regulation of cardiac muscle contraction by calcium ion signaling
Aspect: biological process
Evidence codes: IBA biological aspect of ancestor; IDA direct assay; IEA electronic annotation

Genes annotated directly (7):
- ASPH (aspartate beta-hydroxylase): involved in, IDA PMID:17400717
- CASQ2 (calsequestrin 2): involved in, IDA PMID:15041652; IBA; IEA
- FKBP1A (FKBP prolyl isomerase 1A): involved in, IBA
- FKBP1B (FKBP prolyl isomerase 1B): involved in, IBA; IEA
- LOC119880472 (peptidyl-prolyl cis-trans isomerase FKBP1B): involved in, IBA; IEA
- RYR2 (ryanodine receptor 2): involved in, IEA
- TRDN (triadin): involved in, IDA PMID:15041652
